Organism: Homo sapiens
Source: miEAA, miRBase Seed family mature

microRNAs (1):
hsa-miR-3134

microRNA set: GAUGGAU
